regulation of intracellular signal transduction
Danio rerio, Gene Ontology annotations

Any process that modulates the frequency, rate or extent of intracellular signal transduction.

Identifier: GO:1902531
Synonyms: regulation of intracellular signaling cascade; regulation of intracellular signaling chain
Parent terms: is a regulation of signal transduction
Regulates: regulates intracellular signal transduction
Child terms with annotated genes: regulation of TOR signaling (57); regulation of intracellular steroid hormone receptor signaling pathway (8); regulation of hippo signaling (11); regulation of cytoplasmic pattern recognition receptor signaling pathway (17); regulation of canonical NF-kappaB signal transduction (53); regulation of MAPK cascade (124); regulation of retinoic acid receptor signaling pathway (3); regulation of calcium-mediated signaling (11); regulation of small GTPase mediated signal transduction (108); regulation of phosphatidylinositol 3-kinase/protein kinase B signal transduction (35); regulation of SMAD protein signal transduction (2); regulation of stress-activated protein kinase signaling cascade (3); regulation of vitamin D receptor signaling pathway (1); regulation of protein kinase C signaling (2); regulation of cAMP/PKA signal transduction (15); regulation of endoplasmic reticulum unfolded protein response (6); regulation of non-canonical NF-kappaB signal transduction (13); regulation of signal transduction by p53 class mediator (16); regulation of cell cycle checkpoint (4); regulation of hypoxia-inducible factor-1alpha signaling pathway (2); negative regulation of intracellular signal transduction (153); positive regulation of intracellular signal transduction (174); regulation of SREBP signaling pathway (2); regulation of intrinsic apoptotic signaling pathway (19)
Aspect: biological process
Further genes annotated only to more specific terms: 465
Evidence codes: IBA biological aspect of ancestor; IEA electronic annotation

Genes annotated directly (3):
- map2k6 (mitogen-activated protein kinase kinase 6): involved in, IEA
- nfat5b (nuclear factor of activated T cells 5b): involved in, IEA
- ros1 (c-ros oncogene 1 , receptor tyrosine kinase): involved in, IEA

Genes annotated directly: involved in, IBA (18):
- rasal3 (RAS protein activator like 3)
- tnfaip8l3 (tumor necrosis factor, alpha-induced protein 8-like 3)
- rasa2 (RAS p21 protein activator 2)
- syngap1a (synaptic Ras GTPase activating protein 1a)
- rasal2 (RAS protein activator like 2)
- ppm1kb (protein phosphatase, Mg2+/Mn2+ dependent 1Kb)
- dab2ipb (DAB2 interacting protein b)
- tnfaip8l2b (tumor necrosis factor, alpha-induced protein 8-like 2b)
- tnfaip8l2a (tumor necrosis factor, alpha-induced protein 8-like 2a)
- rasa1b (RAS p21 protein activator (GTPase activating protein) 1b)
- sash3 (SAM and SH3 domain containing 3)
- syngap1b (synaptic Ras GTPase activating protein 1b)
- samsn1b (SAM domain, SH3 domain and nuclear localisation signals 1b)
- tnfaip8l1 (tumor necrosis factor, alpha-induced protein 8-like 1)
- nf1a (neurofibromin 1a)
- dab2ipa (DAB2 interacting protein a)
- rasa1a (RAS p21 protein activator (GTPase activating protein) 1a)
- ankrd54 (ankyrin repeat domain 54)
